Gene set: SKOV3
Species: Homo sapiens
Database: Harmonizome dataset CCLE Cell Line Gene Mutation Profiles
Set type: cell line
Association: gene-cell line associations by mutation of gene in cell line
Measurement: gene mutation by hybrid capture sequencing

Genes (114):
ABL2 ADAM17 ADAM28 ADGRG4 AKAP9 ALPK1 ARID1A ATM AURKC BCL11B BCL2A1 BICRA BIRC5 BMPR1B BTG1 CACNB2 CAMK2A CCL4 CDK11B CDK16 CDK20 CDX2 CEP43 CHD1 CHL1
CHUK CLTCL1 CPNE5 CREB3L2 CSMD3 CSNK1G2 DLL1 DST DYRK1A EP300 EPHA6 ERC1 ERN2 FANCM FBLN5 FBXW7 FLI1 FMN2 FN1 GPC3 GPR87 GRAMD1B GRIA3 GRIK1 GUCY2F
HASPIN HDAC4 HERC2 HIF1A HMGA2 HSF1 HSP90AB1 IL1R1 ILK ING1 INSRR KLK7 LIMK2 LRP2 MAF MALT1 MAML3 MAP3K1 MAP3K14 MASTL MED13L MYH11 NCAM1 NCOA1 NCOA3
NEK3 NEXMIF NF1 NFATC1 NKX2-1 NLRP3 NOTCH2 NR1H2 NUP210 PAX3 PDGFRA PGR PHF3 PHIP PIK3CA PKDCC PLK1 PSKH1 RASGRF1 RBL1 RBPJ RECQL4 ROS1 SNRK STRADB
TFG TFRC TGFB2 TLK1 TLN1 TP63 TRIB2 TRIM33 TRPS1 TTN UNC13C VEGFC WNK1 YES1
